Ets1 (Ets proto-oncogene 1, transcription factor) (part 3 of 4)
Mus musculus, TFLink, small- and large-scale evidence

Targets, continued:
Mknk1, Mknk2, Mkrn1, Mkrn2, Mkrn2os, Mks1, Mkx, Mlec, Mlf1, Mlf2, Mlh1, Mlh3, Mlip, Mlkl, Mllt1, Mllt10, Mllt11, Mllt3, Mllt6, Mlph, Mlst8, Mlx, Mlxip, Mlxipl, Mlycd,
Mmaa, Mmab, Mmachc, Mmadhc, Mmd, Mmd2, Mme, Mmel1, Mmgt1, Mmgt2, Mmp10, Mmp11, Mmp13, Mmp14, Mmp1a, Mmp2, Mmp23, Mmp24, Mmp27, Mmp28, Mmp3, Mmp9, Mms19, Mms22l, Mmut,
Mnat1, Mnd1, Mndal, Mnmip1, Mns1, Mnt, Mnx1, Moap1, Mob1a, Mob1b, Mob2, Mob3a, Mob3b, Mob3c, Mob4, Mocos, Mocs1, Mocs2, Mocs3, Mogat1, Mogat2, Mogs, Mok, Mon1a, Mon1b,
Mon2, Morc2a, Morc3, Morf4l1, Morf4l2, Morn1, Morn2, Morn3, Morn5, Mosmo, Mospd1, Mospd2, Mospd3, Mov10, Mpc1, Mpc2, Mpdu1, Mpg, Mphosph10, Mphosph6, Mphosph8, Mphosph9, Mpi, Mplkip, Mpnd,
Mpp1, Mpp2, Mpp3, Mpp4, Mpp7, Mppe1, Mpped2, Mprip, Mpst, Mpv17, Mpv17l, Mpv17l2, Mpz, Mpzl1, Mpzl2, Mpzl3, Mr1, Mras, Mrc1, Mre11a, Mrfap1, Mrgbp, Mrgpra9, Mrgprb2, Mrgpre,
Mrgprx2, Mri1, Mrm1, Mrm2, Mrm3, Mrnip, Mro, Mroh1, Mroh2a, Mroh3, Mroh6, Mroh7, Mroh8, Mrpl1, Mrpl10, Mrpl11, Mrpl12, Mrpl13, Mrpl14, Mrpl15, Mrpl16, Mrpl17, Mrpl18, Mrpl19, Mrpl2,
Mrpl20, Mrpl21, Mrpl22, Mrpl23, Mrpl24, Mrpl27, Mrpl28, Mrpl3, Mrpl30, Mrpl32, Mrpl33, Mrpl34, Mrpl35, Mrpl36, Mrpl37, Mrpl38, Mrpl39, Mrpl4, Mrpl40, Mrpl41, Mrpl42, Mrpl43, Mrpl44, Mrpl45, Mrpl46,
Mrpl47, Mrpl48, Mrpl49, Mrpl50, Mrpl51, Mrpl52, Mrpl53, Mrpl54, Mrpl55, Mrpl57, Mrpl58, Mrpl9, Mrps10, Mrps11, Mrps12, Mrps14, Mrps15, Mrps16, Mrps17, Mrps18a, Mrps18b, Mrps18c, Mrps2, Mrps21, Mrps22,
Mrps23, Mrps24, Mrps25, Mrps26, Mrps27, Mrps28, Mrps30, Mrps31, Mrps33, Mrps34, Mrps35, Mrps5, Mrps6, Mrps7, Mrps9, Mrrf, Mrs2, Mrtfa, Mrtfb, Mrto4, Ms4a1, Ms4a10, Ms4a19, Ms4a2, Ms4a20,
Ms4a4c, Ms4a4d, Ms4a5, Ms4a6b, Ms4a7, Msantd2, Msantd4, Msh2, Msh3, Msh4, Msh5, Msh6, Msi1, Msi2, Msl1, Msl2, Msl3, Msl3l2, Msln, Msmo1, Msmp, Msn, Msrb1, Msrb2, Mst1,
Mst1r, Msto1, Msx2, Mt-Cyb, Mt1, Mt2, Mt3, Mta1, Mta2, Mta3, Mtap, Mtarc2, Mtbp, Mtch1, Mtch2, Mtcl1, Mtcl2, Mtcl3, Mtco1, Mtcp1, Mtdh, Mterf1a, Mterf1b, Mterf2, Mterf3,
Mterf4, Mtf1, Mtf2, Mtfmt, Mtfp1, Mtfr1, Mtfr1l, Mtfr2, Mtg1, Mtg2, Mthfd1, Mthfd1l, Mthfd2, Mthfd2l, Mthfr, Mthfs, Mthfsd, Mthfsl, Mtif2, Mtif3, Mtln, Mtm1, Mtmr10, Mtmr11, Mtmr12,
Mtmr14, Mtmr2, Mtmr3, Mtmr4, Mtmr6, Mtmr9, Mtnap1, Mtnd1, Mtnd2, Mtnd3, Mtnd4, Mtnd4l, Mtnd5, Mtnd6, Mto1, Mtor, Mtpap, Mtpn, Mtr, Mtres1, Mtrex, Mtrf1, Mtrf1l, Mtrnr2l7, Mtrr,
Mtss1, Mtss2, Mttp, Mturn, Mtus1, Mtx1, Mtx2, Mtx3, Muc1, Muc15, Muc21, Muc4, Mul1, Mus81, Mutyh, Mvb12a, Mvb12b, Mvd, Mvk, Mvp, Mx2, Mxd1, Mxd3, Mxd4, Mxi1,
Mxra7, Mxra8, Myadm, Myb, Mybbp1a, Mybl2, Mybpc2, Mybph, Mybphl, Myc, Mycbp, Mycbp2, Mycbpap, Mycl, Myct1, Myd88, Mydgf, Myef2, Myg1, Myh10, Myh13, Myh2, Myh6, Myh7b, Myh8,
Myh9, Myl10, Myl12a, Myl12b, Myl3, Myl4, Myl6, Myl6b, Myl7, Myl9, Mylip, Mylk3, Mylpf, Mymx, Mynn, Myo10, Myo15b, Myo18a, Myo18b, Myo19, Myo1a, Myo1b, Myo1c, Myo1d, Myo1e,
Myo1f, Myo1g, Myo1h, Myo3b, Myo5a, Myo5b, Myo5c, Myo6, Myo7a, Myo7b, Myo9a, Myo9b, Myocd, Myocos, Myom1, Myom3, Myorg, Mypop, Myrf, Myrip, Mysm1, Myt1, Myzap, Mzb1, Mzf1,
Mzt1, Mzt2, N4bp1, N4bp2, N4bp2l1, N4bp2l2, N4bp3, Naa10, Naa12, Naa15, Naa16, Naa20, Naa25, Naa30, Naa35, Naa38, Naa40, Naa50, Naa60, Naaa, Nab1, Nab2, Nabp1, Nabp2, Naca,
Nacad, Nacc1, Nacc2, Nadk, Nadk2, Nadsyn1, Nae1, Naf1, Naga, Nagk, Naglu, Nagpa, Nags, Naif1, Naip2, Nampt, Nanos1, Nanos2, Nanos3, Nanp, Nans, Nap1l1, Nap1l2, Nap1l4, Nap1l5,
Napa, Napb, Napepld, Napg, Naprt, Napsa, Narf, Nars1, Nars2, Nasp, Nat10, Nat14, Nat2, Nat8f1, Nat8f4, Nat9, Natd1, Nav1, Nav2, Nav3, Naxd, Naxe, Nbas, Nbdy, Nbeal1,
Nbeal2, Nbr1, Ncam2, Ncapd2, Ncapg, Ncapg2, Ncaph, Ncaph2, Ncbp1, Ncbp2, Ncbp2as2, Ncbp3, Nccrp1, Ncdn, Nceh1, Ncf1, Ncf2, Ncf4, Nck1, Nck2, Nckap1, Nckap1l, Nckap5l, Nckipsd, Ncln,
Ncoa1, Ncoa2, Ncoa4, Ncoa5, Ncoa6, Ncoa7, Ncor2, Ncstn, Ndc1, Ndc80, Nde1, Ndel1, Ndfip1, Ndfip2, Ndnf, Ndor1, Ndrg1, Ndrg2, Ndrg3, Ndst2, Ndst3, Ndufa1, Ndufa10, Ndufa11, Ndufa12,
Ndufa13, Ndufa2, Ndufa3, Ndufa5, Ndufa6, Ndufa7, Ndufa8, Ndufa9, Ndufab1, Ndufaf1, Ndufaf2, Ndufaf3, Ndufaf4, Ndufaf5, Ndufaf6, Ndufaf7, Ndufaf8, Ndufb10, Ndufb11, Ndufb2, Ndufb3, Ndufb4, Ndufb5, Ndufb6, Ndufb7,
Ndufb8, Ndufb9, Ndufc1, Ndufc2, Ndufs1, Ndufs2, Ndufs3, Ndufs4, Ndufs5, Ndufs6, Ndufs7, Ndufs8, Ndufv1, Ndufv2, Ndufv3, Neb, Nebl, Necab1, Necab2, Necab3, Necap1, Necap2, Nectin1, Nectin2, Nectin3,
Nectin4, Nedd1, Nedd4, Nedd4l, Nedd8, Nedd9, Neil1, Neil2, Neil3, Nek1, Nek11, Nek2, Nek3, Nek4, Nek5, Nek6, Nek7, Nek8, Nek9, Nelfa, Nelfb, Nelfcd, Nelfe, Nemf, Nemp1,
Nemp2, Nepn, Nes, Net1, Neu1, Neu2, Neu3, Neurl1a, Neurl1b, Neurl2, Neurl3, Neurl4, Neurog3, Nexn, Nf1, Nf2, Nfam1, Nfasc, Nfat5, Nfatc2, Nfatc2ip, Nfatc3, Nfe2l1, Nfe2l2, Nfia,
Nfic, Nfil3, Nfix, Nfkb1, Nfkb2, Nfkbia, Nfkbib, Nfkbid, Nfkbie, Nfkbil1, Nfkbiz, Nfrkb, Nfs1, Nfu1, Nfx1, Nfxl1, Nfya, Nfyb, Nfyc, Ngb, Ngdn, Ngly1, Ngrn, Nhej1, Nherf1,
Nherf2, Nhlh1, Nhlrc1, Nhlrc2, Nhlrc3, Nhp2, Nhs, Nhsl1, Nhsl2, Niban1, Niban2, Niban3, Nicn1, Nicol1, Nif3l1, Nifk, Nim1k, Nin, Ninj1, Ninj2, Ninl, Nip7, Nipa2, Nipal1, Nipal2,
Nipal3, Nipbl, Nipsnap1, Nipsnap2, Nipsnap3b, Nisch, Nit1, Nit2, Nkain1, Nkap, Nkapd1, Nkapl, Nkd1, Nkiras1, Nkiras2, Nkrf, Nktr, Nkx2-4, Nle1, Nlgn2, Nlgn3, Nlk, Nln, Nlrc3, Nlrc4,
Nlrc5, Nlrp10, Nlrp14, Nlrp1a, Nlrp1b, Nlrp3, Nlrp6, Nlrx1, Nmb, Nmbr, Nmd3, Nme1, Nme2, Nme3, Nme4, Nme5, Nme6, Nme7, Nmi, Nmnat1, Nmnat2, Nmnat3, Nmral1, Nmrk1, Nmt1,
Nmt2, Nmur1, Nnt, Noa1, Noazfp, Nob1, Noc2l, Noc3l, Noc4l, Noct, Nod1, Nod2, Nol10, Nol11, Nol12, Nol3, Nol4l, Nol6, Nol7, Nol8, Nol9, Nolc1, Nom1, Nomo1, Nono,
Nop10, Nop14, Nop16, Nop2, Nop53, Nop56, Nop58, Nop9, Nopchap1, Nos1ap, Nos2, Nos3, Nosip, Nostrin, Notch1, Notch4, Notum, Nova1, Nox1, Noxa1, Noxo1, Npas2, Npas4, Npat, Npc1,
Npc2, Npcd, Npdc1, Npepl1, Npepps, Npff, Nphp1, Nphp3, Nphp4, Nphs1, Npl, Nploc4, Npm1, Npm2, Npm3, Nppb, Npr1, Npr2, Nprl2, Nprl3, Nptn, Nptx1, Npy2r, Nqo1, Nqo2,
Nr1d1, Nr1d2, Nr1h2, Nr1h3, Nr1h5, Nr2c1, Nr2c2, Nr2c2ap, Nr2f1, Nr2f2, Nr2f6, Nr4a1, Nr4a2, Nr4a3, Nr5a2, Nr6a1, Nrap, Nrarp, Nras, Nrbf2, Nrbp1, Nrdc, Nrde2, Nrep, Nrf1,
Nrg1, Nrg4, Nrgn, Nrip1, Nrip3, Nrl, Nrm, Nrp1, Nrros, Nrsn2, Nrtn, Nrxn1, Nrxn2, Nrxn3, Nsa2, Nsd1, Nsd2, Nsd3, Nsdhl, Nsf, Nsfl1c, Nsg1, Nsg2, Nsl1, Nsmaf,
Nsmce1, Nsmce2, Nsmce3, Nsmce4a, Nsmf, Nsrp1, Nsun2, Nsun3, Nsun4, Nsun5, Nsun6, Nsun7, Nt5c, Nt5c1a, Nt5c2, Nt5c3, Nt5c3b, Nt5dc1, Nt5dc3, Nt5e, Nt5m, Ntan1, Ntaq1, Ntf5, Nthl1,
Ntmt1, Ntn1, Ntn3, Ntn5, Ntng2, Ntpcr, Ntrk3, Ntsr1, Nuak2, Nub1, Nubp1, Nubp2, Nubpl, Nucb1, Nucb2, Nucks1, Nucleolin, Nudc, Nudcd1, Nudcd2, Nudcd3, Nudt1, Nudt12, Nudt13, Nudt14,
Nudt15, Nudt16, Nudt16l1, Nudt17, Nudt18, Nudt19, Nudt2, Nudt21, Nudt22, Nudt3, Nudt5, Nudt6, Nudt7, Nudt8, Nudt9, Nuf2, Nufip1, Nufip2, Nuggc, Numa1, Numb, Numbl, Nup107, Nup133, Nup153,
Nup155, Nup160, Nup188, Nup205, Nup210, Nup214, Nup35, Nup37, Nup42, Nup43, Nup50, Nup54, Nup58, Nup85, Nup88, Nup93, Nupr1, Nupr2, Nus1, Nusap1, Nutf2, Nutm1, Nvl, Nwd1, Nwd2,
Nxf1, Nxn, Nxpe2, Nxpe3, Nxph3, Nxph4, Nxt1, Nxt2, Nyap1, Oacyl, Oaf, Oard1, Oas1a, Oas1b, Oas1c, Oas2, Oas3, Oasl1, Oasl2, Oat, Oaz1, Oaz2, Oaz3, Obi1, Obscn,
Obsl1, Ocel1, Ociad1, Ocln, Ocm, Ocrl, Odad1, Odad3, Odad4, Odaph, Odc1, Odf2, Odf2l, Odf4, Odr4, Ofd1, Oga, Ogdh, Ogdhl, Ogfod1, Ogfod2, Ogfod3, Ogfr, Ogfrl1, Ogg1,
Ogt, Oip5, Oit3, Ola1, Olah, Olfm1, Olfm2, Olfm3, Olfm4, Olfml2b, Olfml3, Olig3, Olr1, Oma1, Omg, Omt2a, Onecut3, Oog2, Oog4, Oosp1, Oosp2, Opa1, Opa3, Ophn1, Oplah,
Opn1sw, Opn3, Oprd1, Oprm1, Optc, Optn, Or10a49, Or10aa1, Or10ak12, Or10ak16, Or10al3, Or10g1, Or10g3b, Or10j27, Or10j5, Or10j7, Or10s1, Or10v1, Or10z1, Or11h4, Or11h6, Or11i1, Or12d12, Or12d13, Or12j3,
Or12j4, Or12k8, Or13a18, Or13a22, Or13c7b, Or13p8, Or14j10, Or14j2, Or14j4, Or1ad6, Or1e32, Or1e34, Or1j20, Or1l4, Or1l4b, Or1n2, Or1o1, Or1x6, Or2ag19, Or2ag2b, Or2ah1, Or2at1, Or2b11, Or2c1, Or2j6,
Or2q1, Or2v2, Or2w2, Or2w25, Or2w3b, Or2w4, Or2y1g, Or2z2, Or2z8, Or4a2, Or4a39, Or4a67, Or4a70, Or4a74, Or4b1, Or4b13, Or4c101, Or4c103, Or4c108, Or4c10b, Or4c110, Or4c114, Or4c117, Or4c119, Or4c121,
Or4c15, Or4c3d, Or4d1, Or4d6, Or4f14b, Or4f53, Or4f54, Or4f59, Or4g16, Or4g17, Or4k35, Or4k47, Or4p23, Or51a10, Or51a43, Or51b6b, Or51f1e, Or51f2, Or51p1, Or51q1, Or51t4, Or52a5, Or52ab2, Or52e15, Or52e18,
Or52e8, Or52h2, Or52h9, Or52j3, Or52n4, Or52w1, Or52x1, Or52z12, Or56a3, Or5a1, Or5ac24, Or5ae2, Or5af1, Or5an6, Or5ar1, Or5d16, Or5d3, Or5d35, Or5d45, Or5g9, Or5h18, Or5h25, Or5m12, Or5m8, Or5p76,
Or5t16, Or5t17, Or5t5, Or5t7, Or5w1, Or5w11, Or5w17, Or5w1b, Or6ae1, Or6c201, Or6c202, Or6c204, Or6c207, Or6c35, Or6c70, Or6c74, Or6c88, Or6c8b, Or6d15, Or6k2, Or6n1, Or6s1, Or7d10, Or7e168, Or7e177,
Or8b1b, Or8b46, Or8b50, Or8c10, Or8c11, Or8c17, Or8c20, Or8d6, Or8g35, Or8g4, Or8g50, Or8h9, Or8j3c, Or8k1, Or8k24, Or8k30, Or9g4b, Or9k7, Or9q1, Or9s27, Orai1, Orai2, Orai3, Orc1, Orc2,
Orc3, Orc4, Orc5, Orc6, Orm1, Ormdl1, Ormdl2, Ormdl3, Os9, Osbp, Osbp2, Osbpl10, Osbpl11, Osbpl1a, Osbpl2, Osbpl3, Osbpl5, Osbpl6, Osbpl7, Osbpl8, Osbpl9, Oscar, Oscp1, Oser1, Osgep,
Osgepl1, Osgin1, Osgin2, Osm, Ost4, Ostc, Ostf1, Ostm1, Otop1, Otop2, Otos, Otub1, Otub2, Otud1, Otud3, Otud4, Otud5, Otud6b, Otud7a, Otud7b, Otulin, Ovca2, Oxa1l, Oxct1, Oxld1,
Oxnad1, Oxr1, Oxsm, Oxsr1, Oxtr, P2rx3, P2rx4, P2rx5, P2rx7, P2ry1, P2ry10, P2ry13, P2ry14, P2ry6, P3h1, P3h3, P3h4, P4ha1, P4ha2, P4hb, P4htm, Pa2g4, Pabir1, Pabir2, Pabpc1,
Pabpc1l, Pabpc4, Pabpn1, Pabpn1l, Pacc1, Pacrg, Pacrgl, Pacs1, Pacs2, Pacsin1, Pacsin2, Pacsin3, Padi2, Padi3, Padi4, Paf1, Pafah1b1, Pafah1b2, Pafah1b3, Pafah2, Pag1, Pagr1a, Pagr1b, Paics, Paip1,
Paip2, Paip2b, Pak1ip1, Pak2, Pak3, Pak4, Pak6, Pakap, Palb2, Pald1, Palld, Palm, Palm3, Pals1, Pals2, Pam, Pam16, Pamr1, Pan2, Pan3, Pank1, Pank2, Pank3, Pank4, Panx1,
Panx3, Paox, Papln, Papola, Papolg, Pappa2, Papss1, Paqr3, Paqr4, Paqr5, Paqr6, Paqr7, Paqr8, Pard3, Pard3b, Pard6a, Pard6b, Pard6g, Parg, Park7, Parl, Parm1, Parn, Parp10, Parp11,
Parp12, Parp14, Parp2, Parp3, Parp4, Parp6, Parp9, Parpbp, Pars2, Parvb, Parvg, Pask, Pate13, Pate14, Pate2, Pate6, Patj, Patl1, Patz1, Pax5, Pax6, Pax8, Pax9, Paxbp1, Paxip1,
Paxx, Pbdc1, Pbk, Pbld1, Pbld2, Pbrm1, Pbx1, Pbx2, Pbx3, Pbx4, Pbxip1, Pcbd2, Pcbp1, Pcbp2, Pcbp3, Pcbp4, Pcca, Pccb, Pcdh1, Pcdh11x, Pcdh12, Pcdh15, Pcdh7, Pcdh9, Pcdha2,
Pcdha8, Pcdhb10, Pcdhb13, Pcdhb16, Pcdhb5, Pcdhb9, Pcdhga11, Pcdhga3, Pcdhga9, Pcdhgb5, Pcdhgb7, Pcdhgc3, Pced1a, Pcf11, Pcgf1, Pcgf2, Pcgf3, Pcgf5, Pcgf6, Pcid2, Pcif1, Pck2, Pclaf, Pcm1, Pcmt1,
Pcmtd1, Pcmtd2, Pcna, Pcnp, Pcnt, Pcnx1, Pcnx2, Pcnx3, Pcnx4, Pcolce, Pcolce2, Pcp4, Pcsk4, Pcsk7, Pcsk9, Pctp, Pcx, Pcyox1, Pcyox1l, Pcyt1a, Pcyt1b, Pcyt2, Pdap1, Pdcd1, Pdcd10,
Pdcd11, Pdcd1lg2, Pdcd2, Pdcd2l, Pdcd4, Pdcd5, Pdcd6, Pdcd6ip, Pdcd7, Pdcl, Pdcl3, Pde10a, Pde11a, Pde12, Pde1a, Pde1c, Pde2a, Pde3b, Pde4a, Pde4b, Pde4c, Pde4d, Pde4dip, Pde5a, Pde6a,
Pde6d, Pde7a, Pde7b, Pde8a, Pde8b, Pde9a, Pdf, Pdgfa, Pdgfra, Pdha1, Pdhb, Pdhx, Pdia2, Pdia3, Pdia4, Pdia5, Pdia6, Pdik1l, Pdk1, Pdk2, Pdk3, Pdlim2, Pdlim3, Pdlim4, Pdlim5,
Pdlim7, Pdp1, Pdp2, Pdpk1, Pdpn, Pdpr, Pdrg1, Pds5a, Pds5b, Pdss1, Pdss2, Pdxdc1, Pdxk, Pdxp, Pdzd11, Pdzd2, Pdzd7, Pdzd8, Pdzd9, Pdzrn3, Pea15a, Peak1, Pear1, Pebp1, Pecam1,
Pecr, Peds1, Pef1, Peli1, Pelo, Pelp1, Pemt, Pepd, Pepf, Per1, Per2, Per3, Pes1, Pet100, Pet117, Pex1, Pex10, Pex11a, Pex11b, Pex11g, Pex12, Pex13, Pex14, Pex16, Pex19,
Pex26, Pex3, Pex5, Pex6, Pex7, Pf4, Pfas, Pfdn1, Pfdn2, Pfdn4, Pfdn5, Pfdn6, Pfkfb1, Pfkfb2, Pfkfb3, Pfkfb4, Pfkl, Pfkm, Pfkp, Pfn1, Pfn2, Pfn4, Pfpl, Pgam1, Pgam2,
Pgam5, Pgap1, Pgap2, Pgap3, Pgap4, Pgap6, Pgbd1, Pgbd5, Pgd, Pgghg, Pggt1b, Pgk1, Pgls, Pglyrp2, Pgm1, Pgm2, Pgm2l1, Pgm3, Pgp, Pgpep1, Pgpep1l, Pgr15l, Pgrmc1, Pgrmc2, Pgs1,
Phactr1, Phactr2, Phactr4, Phax, Phb1, Phb2, Phc2, Phc3, Pheta1, Pheta2, Phf1, Phf10, Phf11, Phf11a, Phf11b, Phf12, Phf13, Phf14, Phf19, Phf2, Phf20, Phf20l1, Phf21a, Phf21b, Phf23,
Phf24, Phf3, Phf5a, Phf6, Phf7, Phf8, Phgdh, Phgr1, Phip, Phka2, Phkb, Phkg1, Phkg2, Phlda1, Phlda2, Phlda3, Phldb1, Phldb2, Phldb3, Phlpp1, Phospho1, Phospho2, Phpt1, Phrf1, Phtf1,
Phtf2, Phxr2, Phyh, Phyhd1, Phykpl, Pi4k2a, Pi4k2b, Pi4ka, Pi4kb, Pianp, Pias1, Pias2, Pias3, Pias4, Picalm, Pick1, Pid1, Pidd1, Pierce2, Piezo1, Piezo2, Pif1, Piga, Pigb, Pigc,
Pigf, Pigg, Pigh, Pigk, Pigl, Pigm, Pign, Pigo, Pigp, Pigq, Pigs, Pigt, Pigu, Pigv, Pigw, Pigx, Pigyl, Pigz, Pih1d1, Pih1d2, Pik3ap1, Pik3c2a, Pik3c2g, Pik3c3, Pik3ca,
Pik3cb, Pik3cd, Pik3cg, Pik3ip1, Pik3r1, Pik3r2, Pik3r3, Pik3r4, Pik3r5, Pik3r6, Pikfyve, Pilra, Pilrb1, Pilrb2, Pim2, Pim3, Pimreg, Pin1, Pin1rt1, Pin4, Pink1, Pinlyp, Pinx1, Pip4k2a, Pip4k2b,
Pip4k2c, Pip4p1, Pip4p2, Pip5k1a, Pip5k1b, Pip5k1c, Pip5kl1, Pipox, Pirb, Pisd, Pithd1, Pitpna, Pitpnb, Pitpnc1, Pitpnm1, Pitpnm2, Pitpnm3, Pitrm1, Pitx3, Piwil4, Pja1, Pja2, Pjvk, Pkd1, Pkd1l2,
Pkd2l2, Pkdcc, Pkdrej, Pkib, Pkig, Pklr, Pkm, Pkmyt1, Pkn1, Pkn2, Pkn3, Pknox1, Pknox2, Pkp1, Pkp2, Pkp3, Pkp4, Pla2g12a, Pla2g15, Pla2g2c, Pla2g4a, Pla2g4b, Pla2g4c, Pla2g4f, Pla2g5,
Pla2g6, Pla2g7, Pla2r1, Plaa, Plaat3, Plaat5, Plac8, Plag1, Plagl1, Plagl2, Plat, Plau, Plaur, Plbd2, Plcb2, Plcb3, Plcb4, Plcd3, Plcd4, Plce1, Plcg1, Plch1, Plch2, Plcl2, Plcxd1,
Plcxd2, Pld1, Pld2, Pld3, Pld4, Plec, Plek, Plek2, Plekha1, Plekha2, Plekha3, Plekha4, Plekha5, Plekha6, Plekha7, Plekha8, Plekhb1, Plekhb2, Plekhd1, Plekhf1, Plekhf2, Plekhg1, Plekhg2, Plekhg3, Plekhg4,
Plekhg5, Plekhh1, Plekhh3, Plekhj1, Plekhm1, Plekhm2, Plekhm3, Plekho1, Plekho2, Plg, Plgrkt, Plin2, Plin3, Plk1, Plk2, Plk3, Plk4, Plk5, Pllp, Plod1, Plod2, Plod3, Plp2, Plpbp, Plpp1,
Plpp3, Plpp5, Plpp6, Plppr2, Plppr3, Plrg1, Pls3, Plscr1, Plscr2, Plscr3, Pltp, Plvap, Plxdc2, Plxna1, Plxna2, Plxna3, Plxnb1, Plxnb2, Plxnb3, Plxnc1, Plxnd1, Pm20d2, Pmaip1, Pmch, Pmepa1,
Pmf1, Pmis2, Pml, Pmm2, Pmp2, Pmpca, Pmpcb, Pms1, Pms2, Pmvk, Pnisr, Pnkd, Pnkp, Pnma1, Pnma8b, Pnn, Pno1, Pnp, Pnpla2, Pnpla3, Pnpla6, Pnpla7, Pnpla8, Pnpo, Pnpt1,
Pnrc1, Pnrc2, Poc1a, Poc1b, Poc5, Podn, Podnl1, Podxl2, Pofut1, Pofut2, Pofut4, Pogk, Poglut1, Poglut2, Pogz, Pola1, Pola2, Polb, Pold1, Pold2, Pold3, Pold4, Poldip2, Poldip3, Pole,
Pole2, Pole3, Pole4, Polg, Polg2, Polh, Poli, Polk, Poll, Polm, Poln, Polq, Polr1a, Polr1b, Polr1c, Polr1d, Polr1e, Polr1f, Polr1g, Polr1h, Polr1has, Polr2a, Polr2b, Polr2c, Polr2d,
Polr2e, Polr2f, Polr2g, Polr2h, Polr2i, Polr2j, Polr2k, Polr2l, Polr2m, Polr3a, Polr3b, Polr3c, Polr3d, Polr3e, Polr3f, Polr3g, Polr3gl, Polr3h, Polr3k, Polrmt, Pom121, Pomgnt1, Pomk, Pomp, Pomt1,
Pomt2, Pon2, Pon3, Pop1, Pop4, Pop5, Pop7, Popdc1, Popdc2, Por, Pot1a, Pot1b, Potefam1, Pou2af1, Pou2f1, Pou2f2, Pou3f1, Pou4f1, Pou5f1, Pou6f1, Ppa1, Ppa2, Ppan, Ppara, Ppard,
Ppargc1a, Ppargc1b, Ppat, Ppbp, Ppcdc, Ppcs, Ppdpf, Ppef1, Ppef2, Ppfia1, Ppfia3, Ppfia4, Ppfibp1, Ppfibp2, Pphln1, Ppia, Ppib, Ppid, Ppie, Ppif, Ppig, Ppih, Ppil1, Ppil2, Ppil3,
Ppil4, Ppil6, Ppip5k1, Ppip5k2, Ppm1a, Ppm1b, Ppm1d, Ppm1e, Ppm1f, Ppm1g, Ppm1h, Ppm1j, Ppm1k, Ppm1l, Ppm1m, Ppme1, Ppox, Ppp1ca, Ppp1cb, Ppp1cc, Ppp1r10, Ppp1r11, Ppp1r12a, Ppp1r12b, Ppp1r12c,
Ppp1r13b, Ppp1r13l, Ppp1r14a, Ppp1r14b, Ppp1r15a, Ppp1r15b, Ppp1r16a, Ppp1r16b, Ppp1r18, Ppp1r1b, Ppp1r1c, Ppp1r2, Ppp1r21, Ppp1r26, Ppp1r35, Ppp1r36dn, Ppp1r37, Ppp1r3b, Ppp1r3c, Ppp1r3e, Ppp1r3f, Ppp1r3g, Ppp1r7, Ppp1r8, Ppp1r9a,
Ppp1r9b, Ppp2ca, Ppp2cb, Ppp2r1a, Ppp2r1b, Ppp2r2b, Ppp2r2d, Ppp2r3a, Ppp2r3c, Ppp2r3d, Ppp2r5a, Ppp2r5b, Ppp2r5c, Ppp2r5d, Ppp2r5e, Ppp3ca, Ppp3cb, Ppp3cc, Ppp3r1, Ppp4c, Ppp4r1, Ppp4r2, Ppp4r3a, Ppp4r3b, Ppp4r4,
Ppp5c, Ppp6c, Ppp6r1, Ppp6r3, Pprc1, Ppt1, Ppt2, Pptc7, Ppwd1, Ppy, Pqbp1, Pradc1, Praf2, Pram1, Prame62, Pramel1, Pramel12, Pramel5, Pramel7, Prc1, Prcc, Prcd, Prcp, Prdm1, Prdm10,
Prdm11, Prdm13, Prdm15, Prdm2, Prdm4, Prdm9, Prdx1, Prdx2, Prdx3, Prdx4, Prdx5, Prdx6, Preb, Prelid1, Prelid2, Prelid3a, Prelid3b, Prep, Prepl, Prex1, Prex2, Prf1, Prg2, Prg3, Prickle1,
Prickle2, Prickle4, Prim1, Prim2, Primpol, Prkaa1, Prkab1, Prkab2, Prkaca, Prkacb, Prkag1, Prkag2, Prkag3, Prkar1a, Prkar1b, Prkar2a, Prkar2b, Prkca, Prkcb, Prkcd, Prkce, Prkcg, Prkch, Prkci, Prkcq,
Prkcsh, Prkcz, Prkd1, Prkd2, Prkd3, Prkdc, Prkg2, Prkn, Prkra, Prkrip1, Prkx, Prl7a1, Prm1, Prmt2, Prmt3, Prmt5, Prmt6, Prmt7, Prmt9, Prn, Prnd, Prnp, Proca1, Procr, Prodh,
Prodh2, Prok1, Prokr1, Prol1, Prom1, Prorp, Prorsd1, Pros1, Proser1, Proser3, Prox2, Proz, Prpf18, Prpf19, Prpf3, Prpf31, Prpf38a, Prpf38b, Prpf39, Prpf4, Prpf40a, Prpf40b, Prpf4b, Prpf6, Prpf8,
Prph, Prps1, Prps1l3, Prps2, Prpsap1, Prpsap2, Prr11, Prr12, Prr13, Prr14, Prr14l, Prr15l, Prr22, Prr23a1, Prr23a2, Prr23a3, Prr29, Prr3, Prr33, Prr5l, Prr7, Prrc1, Prrc2a, Prrc2b, Prrc2c,
Prrg1, Prrg2, Prrg4, Prrt1, Prrt2, Prrx2, Prss16, Prss27, Prss32, Prss36, Prss39, Prss3b, Prss41, Prss43, Prss45, Prss46, Prss53, Prss57, Prss8, Prtg, Prtn3, Prune1, Prune2, Prx, Prxl2a,
Prxl2b, Prxl2c, Psap, Psat1, Psca, Psd3, Psd4, Psen1, Psen2, Psenen, Psg19, Psip1, Pskh1, Psma1, Psma2, Psma3, Psma4, Psma5, Psma6, Psma7, Psmb1, Psmb10, Psmb11, Psmb2, Psmb3,
Psmb4, Psmb5, Psmb6, Psmb7, Psmb8, Psmb9, Psmc1, Psmc2, Psmc3, Psmc3ip, Psmc4, Psmc5, Psmc6, Psmd1, Psmd10, Psmd11, Psmd12, Psmd13, Psmd14, Psmd2, Psmd3, Psmd4, Psmd5, Psmd6, Psmd7,
Psmd8, Psmd9, Psme1, Psme2, Psme3, Psme3ip1, Psme4, Psmf1, Psmg1, Psmg2, Psmg3, Psmg4, Pspc1, Psph, Psrc1, Pstk, Pstpip1, Ptafr, Ptbp1, Ptbp2, Ptbp3, Ptcd1, Ptcd2, Ptcd3, Ptch1,
Ptch2, Ptchd1, Ptdss1, Ptdss2, Pten, Pter, Ptgdr2, Ptgds, Ptger1, Ptger4, Ptges, Ptges2, Ptges3, Ptges3l, Ptgfrn, Ptgir, Ptgr1, Ptgr2, Ptgr3, Ptgs1, Ptgs2, Pth1r, Ptk2, Ptk2b, Ptk7,
Ptma, Ptms, Ptov1, Ptp4a1, Ptp4a2, Ptp4a3, Ptpa, Ptpdc1, Ptpn1, Ptpn11, Ptpn12, Ptpn13, Ptpn18, Ptpn2, Ptpn20, Ptpn21, Ptpn22, Ptpn23, Ptpn3, Ptpn4, Ptpn5, Ptpn6, Ptpn7, Ptpn9, Ptpra,
Ptprb, Ptprc, Ptprcap, Ptpre, Ptprj, Ptprn, Ptprn2, Ptprr, Ptprs, Ptpru, Ptrh1, Ptrh2, Ptrhd1, Pts, Pttg1, Pttg1ip, Pudp, Puf60, Pum1, Pum2, Pum3, Pura, Purb, Purg, Pus1,
Pus10, Pus3, Pus7, Pus7l, Pusl1, Pvr, Pwp1, Pwp2, Pwwp2a, Pwwp2b, Pwwp3a, Pxk, Pxmp2, Pxmp4, Pxn, Pxylp1, Pycard, Pycr1, Pycr2, Pycr3, Pygb, Pygl, Pygm, Pygo2, Pym1,
Pyroxd1, Pyroxd2, Pzp2, Qars1, Qdpr, Qki, Qng1, Qpctl, Qrfp, Qrich1, Qrsl1, Qser1, Qsox1, Qsox2, Qtgal, Qtman, Qtrt1, Qtrt2, R3hcc1, R3hcc1l, R3hdm1, R3hdm2, R3hdm4, Rab10, Rab11a,
Rab11b, Rab11fip1, Rab11fip2, Rab11fip3, Rab11fip5, Rab12, Rab13, Rab14, Rab15, Rab18, Rab19, Rab1a, Rab1b, Rab21, Rab22a, Rab23, Rab24, Rab25, Rab26, Rab27a, Rab27b, Rab28, Rab29, Rab2a, Rab2b,
Rab30, Rab32, Rab33a, Rab33b, Rab35, Rab36, Rab37, Rab39a, Rab39b, Rab3a, Rab3b, Rab3d, Rab3gap1, Rab3gap2, Rab3il1, Rab3ip, Rab40c, Rab43, Rab4a, Rab4b, Rab5a, Rab5b, Rab5c, Rab5if, Rab6a,
Rab6b, Rab7, Rab8a, Rab8b, Rab9, Rabac1, Rabep1, Rabep2, Rabepk, Rabgap1, Rabgap1l, Rabgef1, Rabggta, Rabggtb, Rabif, Rabl2, Rabl3, Rabl6, Rac1, Rac2, Rac3, Racgap1, Rack1, Rad1, Rad17,
Rad18, Rad21, Rad21l, Rad23a, Rad23b, Rad50, Rad51, Rad51ap1, Rad51b, Rad51c, Rad51d, Rad52, Rad54b, Rad54l, Rad54l2, Rad9a, Rad9b, Radil, Rae1, Raf1, Rag1, Rag2, Rai1, Rai14, Rala,
Ralb, Ralbp1, Ralgapa1, Ralgapa2, Ralgapb, Ralgds, Ralgps1, Ralgps2, Raly, Ralyl, Ramac, Ramacl, Ramp1, Ramp2, Ramp3, Ran, Ranbp1, Ranbp10, Ranbp17, Ranbp2, Ranbp3, Ranbp6, Ranbp9, Rangap1, Rangrf,
Rap1a, Rap1b, Rap1gap, Rap1gds1, Rap2a, Rap2c, Rapgef1, Rapgef2, Rapgef3, Rapgef4, Rapgef6, Rapgefl1, Raph1, Rapsn, Rara, Rarg, Rars1, Rars2, Rasa1, Rasa2, Rasa3, Rasa4, Rasal1, Rasal2, Rasal3,
Rasd1, Rasgef1a, Rasgef1c, Rasgrf2, Rasgrp1, Rasgrp2, Rasgrp3, Rasgrp4, Rasl10a, Rasl10b, Rasl11a, Rasl2-9, Rassf1, Rassf2, Rassf3, Rassf5, Rassf7, Rassf8, Raver1, Raver2, Rb1, Rb1cc1, Rbak, Rbbp4, Rbbp5,
Rbbp6, Rbbp7, Rbbp8, Rbbp9, Rbck1, Rbfa, Rbfox2, Rbfox3, Rbis, Rbks, Rbl1, Rbl2, Rbm10, Rbm11, Rbm12, Rbm12b1, Rbm12b2, Rbm14, Rbm15, Rbm15b, Rbm17, Rbm18, Rbm19, Rbm22, Rbm24,
Rbm25, Rbm26, Rbm27, Rbm28, Rbm3, Rbm33, Rbm34, Rbm38, Rbm39, Rbm4, Rbm41, Rbm42, Rbm43, Rbm45, Rbm46, Rbm47, Rbm48, Rbm4b, Rbm5, Rbm6, Rbm7, Rbm8a, Rbms1, Rbms2, Rbms3,
Rbmx, Rbmx2, Rbmxl1, Rbp1, Rbp2, Rbp7, Rbpj, Rbpjl, Rbpms, Rbsn, Rbx1, Rc3h1, Rc3h2, Rcan1, Rcan2, Rcan3, Rcbtb1, Rcbtb2, Rcc1, Rcc1l, Rcc2, Rccd1, Rce1, Rchy1, Rcl1,
Rcn1, Rcn2, Rcor1, Rcor2, Rcor3, Rcsd1, Rd3, Rd3l, Rdh10, Rdh11, Rdh12, Rdh13, Rdh14, Rdh5, Rdh7, Rdm1, Rdx, Rec114, Recql, Recql4, Recql5, Reep1, Reep2, Reep3, Reep4,
Reep6, Rela, Relb, Relch, Rell1, Rell2, Reln, Relt, Rem1, Rem2, Renbp, Rep15, Repin1, Reps1, Rer1, Rere, Rergl, Resf1, Resp18, Rest, Ret, Retnla, Retnlg, Retreg1, Retreg2,
Retreg3, Retsat, Rev1, Rev3l, Rex1bd, Rexo1, Rexo2, Rexo4, Rexo5, Rfc1, Rfc2, Rfc3, Rfc4, Rfc5, Rfesd, Rffl, Rfk, Rflna, Rfng, Rft1, Rftn1, Rfwd3, Rfx1, Rfx2, Rfx3,
Rfx4, Rfx5, Rfx7, Rfxank, Rfxap, Rgcc, Rgl1, Rgl2, Rgmb, Rgp1, Rgs1, Rgs10, Rgs12, Rgs13, Rgs14, Rgs16, Rgs18, Rgs19, Rgs2, Rgs21, Rgs3, Rgs7, Rgs7bp, Rgs8, Rgs9,
Rgs9bp, Rgsl1, Rhag, Rhbdd1, Rhbdd2, Rhbdd3, Rhbdf1, Rhbdf2, Rhbdl1, Rhbdl2, Rhbdl3, Rhcg, Rhd, Rheb, Rhebl1, Rhno1, Rhoa, Rhob, Rhobtb1, Rhobtb2, Rhobtb3, Rhoc, Rhod, Rhof, Rhog,
Rhoh, Rhoj, Rhoq, Rhot1, Rhot2, Rhpn2, Ribc1, Ric1, Ric8a, Ric8b, Rictor, Rida, Rif1, Rigi, Riiad1, Rilp, Rilpl2, Rimkla, Rims3, Rin3, Ring1, Rinl, Rint1, Riok2, Riok3,
Riox1, Riox2, Ripk1, Ripk2, Ripk3, Ripor1, Ripor2, Ripor3, Rit1, Rita1, Rlbp1, Rlf, Rlim, Rln3, Rmc1, Rmdn1, Rmdn3, Rmi1, Rmi2, Rmnd1, Rmnd5a, Rmnd5b, Rmp64, Rnase12, Rnase4,
Rnase6, Rnaseh1, Rnaseh2a, Rnaseh2b, Rnaseh2c, Rnasek, Rnasel, Rnd1, Rnd2, Rnf10, Rnf103, Rnf11, Rnf111, Rnf113a1, Rnf113a2, Rnf114, Rnf115, Rnf121, Rnf122, Rnf123, Rnf126, Rnf128, Rnf13, Rnf130, Rnf135,
Rnf138, Rnf139, Rnf14, Rnf141, Rnf144a, Rnf144b, Rnf145, Rnf146, Rnf149, Rnf152, Rnf157, Rnf166, Rnf167, Rnf168, Rnf169, Rnf170, Rnf181, Rnf182, Rnf185, Rnf186, Rnf187, Rnf19a, Rnf19b, Rnf2, Rnf20,
Rnf207, Rnf208, Rnf212, Rnf213, Rnf214, Rnf215, Rnf216, Rnf220, Rnf227, Rnf24, Rnf25, Rnf26, Rnf31, Rnf32, Rnf34, Rnf38, Rnf39, Rnf4, Rnf40, Rnf41, Rnf43, Rnf44, Rnf5, Rnf6, Rnf7,
Rnf8, Rnft1, Rnft2, Rngtt, Rnh1, Rnmt, Rnpc3, Rnpep, Rnpepl1, Rnps1, Ro60, Robo2, Robo3, Rock1, Rock2, Rogdi, Rom1, Romo1, Ropn1l, Ror2, Rora, Ros1, Rp1l1, Rp2, Rp9,
Rpa1, Rpa3, Rpain, Rpap1, Rpap2, Rpap3, Rpe, Rpf1, Rpf2, Rpgr, Rpgrip1, Rpgrip1l, Rph3a, Rph3al, Rpia, Rpl10, Rpl10a, Rpl11, Rpl12, Rpl13, Rpl13a, Rpl14, Rpl15, Rpl17, Rpl18,
Rpl18a, Rpl19, Rpl21, Rpl22, Rpl22l1, Rpl23, Rpl23a, Rpl24, Rpl26, Rpl27, Rpl27a, Rpl28, Rpl29, Rpl3, Rpl30, Rpl31, Rpl32, Rpl34, Rpl35, Rpl35a, Rpl36, Rpl36a, Rpl37, Rpl37a, Rpl38,
Rpl39, Rpl3l, Rpl4, Rpl41, Rpl5, Rpl6, Rpl7, Rpl7a, Rpl7l1, Rpl8, Rpl9, Rpl9-ps1, Rplp0, Rplp1, Rplp2, Rpn1, Rpn2, Rpp14, Rpp21, Rpp25l, Rpp30, Rpp38, Rpp40, Rprd1a, Rprd1b,
Rprd2, Rprm, Rps10, Rps11, Rps12, Rps13, Rps14, Rps15, Rps15a, Rps16, Rps17, Rps18, Rps19, Rps19bp1, Rps2, Rps20, Rps21, Rps23, Rps24, Rps25, Rps26, Rps27, Rps27a, Rps27l, Rps28,
Rps29, Rps3, Rps3a1, Rps4x, Rps5, Rps6, Rps6ka1, Rps6ka2, Rps6ka3, Rps6ka4, Rps6ka5, Rps6kb1, Rps6kb2, Rps6kc1, Rps6kl1, Rps7, Rps8, Rps9, Rpsa, Rptor, Rpusd1, Rpusd2, Rpusd3, Rpusd4, Rrad,
Rraga, Rragb, Rragc, Rragd, Rras, Rras2, Rrbp1, Rreb1, Rrh, Rrm1, Rrm2, Rrm2b, Rrn3, Rrp1, Rrp12, Rrp15, Rrp1b, Rrp36, Rrp7a, Rrp8, Rrp9, Rrs1, Rsad1, Rsad2, Rsbn1,
Rsbn1l, Rsf1, Rskr, Rsl1, Rsl1d1, Rsl24d1, Rslcan18, Rsph1, Rsph10b, Rsph3a, Rsph3b, Rsph9, Rspo4, Rspry1, Rsrc1, Rsrc2, Rsrp1, Rsu1, Rtbdn, Rtca, Rtcb, Rtel1, Rtf1, Rtf2, Rtkn,
Rtkn2, Rtl6, Rtl8b, Rtn1, Rtn2, Rtn3, Rtn4, Rtn4ip1, Rtn4r, Rtn4rl2, Rtp2, Rtp3, Rtp4, Rtraf, Rttn, Rubcn, Rufy1, Rufy2, Rufy3, Rufy4, Rundc1, Rundc3a, Runx2, Runx3, Rusc1,
Rusc2, Rusf1, Ruvbl1, Ruvbl2, Rwdd1, Rwdd2a, Rwdd2b, Rwdd3, Rwdd4a, Rxfp2, Rxfp4, Rxrb, Rxylt1, Rybp, Ryk, Ryr3, S100a1, S100a10, S100a13, S100a14, S100a16, S100a2, S100a3, S100a4, S100a6,
S100a7a, S100pbp, S1pr1, S1pr2, S1pr5, Saa2, Saa4, Saal1, Sac3d1, Sack1a, Sack1d, Sack1g, Sacm1l, Sacs, Sae1, Safb, Safb2, Sag, Samd10, Samd13, Samd15, Samd3, Samd4, Samd7, Samd8,
Samd9l, Samhd1, Samm50, Samsn1, Samtor, Sanbr, Sap25, Sap30, Sap30bp, Sap30l, Sapcd1, Sapcd2, Sar1a, Sar1b, Saraf, Sardh, Sarm1, Sarnp, Sars1, Sars2, Sart1, Sart3, Sash3, Sass6, Sat1,
Sat2, Satb1, Satb2, Sav1, Saxo1, Saxo2, Saxo6, Saysd1, Sbds, Sbf1, Sbf2, Sbk1, Sbk2, Sbno1, Sbno2, Sbp, Sc5d, Scaf1, Scaf11, Scaf4, Scaf8, Scai, Scamp1, Scamp2, Scamp3,
Scamp4, Scamp5, Scand1, Scap, Scaper, Scarb1, Scarb2, Sccpdh, Scd1, Scd2, Scd4, Scfd1, Scfd2, Scg5, Schip1, Sclt1, Scly, Scmh1, Scml2, Scml4, Scn10a, Scn1b, Scn2a, Scn2b, Scn3a,
Scn4b, Scn5a, Scn8a, Scnm1, Sco1, Sco2, Scoc, Scp2, Scpep1, Scrib, Scrn2, Scrn3, Scrt1, Scrt2, Scube1, Scube3, Scyl1, Scyl2, Scyl3, Sdad1, Sdc1, Sdc3, Sdc4, Sdcbp, Sdccag8,
Sde2, Sdf2, Sdf2l1, Sdf4, Sdha, Sdhaf2, Sdhaf3, Sdhaf4, Sdhb, Sdhc, Sdhd, Sdk1, Sdr39u1, Sdr42e1, Sdr9c7, Sds, Sdsl, Sec11a, Sec11c, Sec13, Sec14l1, Sec14l2, Sec14l5, Sec16a, Sec16b,
Sec22a, Sec22b, Sec22c, Sec23a, Sec23b, Sec23ip, Sec24a, Sec24b, Sec24c, Sec24d, Sec31a, Sec31b, Sec61a1, Sec61a2, Sec61b, Sec61g, Sec62, Sec63, Secisbp2, Secisbp2l, Sectm1b, Seh1l, Sel1l, Sel1l3, Selenbp1,
Selenof, Selenoh, Selenoi, Selenok, Selenon, Selenoo, Selenop, Selenos, Selenot, Selenov, Selenow, Sell, Selp, Selplg, Sem1, Sema3b, Sema3f, Sema3g, Sema4a, Sema4b, Sema4d, Sema4f, Sema4g, Sema5b, Sema6a,
Sema6b, Sema6c, Sema6d, Sema7a, Senp1, Senp2, Senp3, Senp5, Senp6, Senp7, Senp8, Sephs1, Sephs2, Sepsecs, Septin1, Septin10, Septin11, Septin12, Septin14, Septin2, Septin3, Septin4, Septin6, Septin7, Septin8,
Septin9, Serac1, Serbp1, Serf1, Serf2, Sergef, Serhl, Serinc1, Serinc2, Serinc3, Serinc4, Serinc5, Serp1, Serp2, Serpina3f, Serpina3g, Serpina3j, Serpinb1a, Serpinb3a, Serpinb5, Serpinb6a, Serpinb6b, Serpinb7, Serpinb8, Serpinb9
